Organism: Schizosaccharomyces pombe
Source: PomBase single-locus phenotype annotations

Genes whose perturbation gives this phenotype (3):
- idh2 (isocitrate dehydrogenase (NAD(+)) Idh2): glu2- (unknown, Not assayed or wild type, cell growth assay) PMID:7903653; glu2- (unknown, Not assayed or wild type, cell growth assay) PMID:17248775
- idh1 (isocitrate dehydrogenase (NAD(+)) Idh1): glu3- (unknown, Not assayed or wild type, cell growth assay) PMID:7903653
- glt1 (glutamate synthase Glt1): glu4- (unknown, Not assayed or wild type, cell growth assay) PMID:7903653

Phenotype: growth auxotrophic for glutamate
Auxotrophy in which a cell is unable to synthesize glutamate, and therefore requires glutamate in the medium for vegetative cell growth.
Identifier: FYPO:0005877
Synonyms: glutamate auxotrophy; growth auxotrophic for glutamate during vegetative growth; growth auxotrophic for glutamic acid
Parent terms: is a auxotrophy
